Skin Diseases, Infectious
Homo sapiens, Enrichr library DisGeNET

Set type: genes associated with a disease
Resource: https://www.disgenet.org

Genes (22):
- FLG (filaggrin)
- IFNA1 (interferon alpha 1)
- ADAM10 (ADAM metallopeptidase domain 10)
- TLR2 (toll like receptor 2)
- IFNA13 (interferon alpha 13)
- STAT6 (signal transducer and activator of transcription 6)
- IL15 (interleukin 15)
- SETD2 (SET domain containing 2, histone lysine methyltransferase)
- F5 (coagulation factor V)
- CFLAR (CASP8 and FADD like apoptosis regulator)
- CXCL14 (C-X-C motif chemokine ligand 14)
- FAM3B (FAM3 metabolism regulating signaling molecule B)
- HSPD1 (heat shock protein family D (Hsp60) member 1)
- CD177 (CD177 molecule)
- SLC9A6 (solute carrier family 9 member A6)
- EDNRB (endothelin receptor type B)
- IDE (insulin degrading enzyme)
- IL13 (interleukin 13)
- ADSS2 (adenylosuccinate synthase 2)
- DOCK8 (dedicator of cytokinesis 8)
- CD36 (CD36 molecule (CD36 blood group))
- HIF1A (hypoxia inducible factor 1 subunit alpha)
